GO term: multicellular organism growth
Species: Gallus gallus
Database: Gene Ontology annotations
Description: The increase in size or mass of an entire multicellular organism, as opposed to cell growth.
Identifier: GO:0035264
Parent terms: is a multicellular organismal process; is a developmental growth
Aspect: biological process
Evidence codes: IEA electronic annotation

Genes annotated directly: involved in, IEA (5):
PRICKLE1, NPR2, SYNGAP1, BLOC1S6, EP300
